PD232540
Homo sapiens, Probes & Drugs

Targets (13):
- ALDH1A1 (aldehyde dehydrogenase 1 family member A1): biochemical pActivity 4.4
- F2 (coagulation factor II, thrombin): biochemical pActivity 4.97
- FBXO3 (F-box protein 3): biochemical pActivity 4.35
- FFP: biochemical pActivity 4.05
- KMT2A (lysine methyltransferase 2A): biochemical pActivity 5.25
- L3MBTL1 (L3MBTL histone methyl-lysine binding protein 1): biochemical pActivity 4.55
- LMNA (lamin A/C): biochemical pActivity 5.0
- MAPT (microtubule associated protein tau): biochemical pActivity 5.22
- MEN1 (menin 1): biochemical pActivity 5.25
- PSMD14 (proteasome 26S subunit, non-ATPase 14): biochemical pActivity 4.83
- RORC (RAR related orphan receptor C): biochemical pActivity 5.45
- SKA: biochemical pActivity 6.22
- THRB (thyroid hormone receptor beta): biochemical pActivity 6.1
